# NONHSAG027169

Organism: Homo sapiens
Source: miEAA, NPInter mature

microRNAs (1):
- hsa-miR-130a-3p
